nuclear body
Arabidopsis thaliana, Gene Ontology annotations

Membraneless organelle present in the nucleoplasm and usually visible by confocal microscopy.

Identifier: GO:0016604
Parent terms: is a intracellular membraneless organelle; part of nucleoplasm
Child terms with annotated genes: nuclear dicing body (7); interchromatin granule (2); nuclear ribonucleoprotein granule (118)
Aspect: cellular component
Evidence codes: HDA high-throughput direct assay; IBA biological aspect of ancestor; IDA direct assay; IEA electronic annotation; IMP mutant phenotype; IPI physical interaction

Genes annotated directly (26):
- APC10 (anaphase promoting complex 10): located in, IDA PMID:21711400
- AT1G67170 (sarcolemmal membrane-associated protein): is active in, IBA | located in, IDA PMID:31043738
- AT1G72390 (nuclear receptor coactivator): located in, IDA PMID:24127609; IEA
- AT2G47330 (P-loop containing nucleoside triphosphate hydrolases superfamily protein): is active in, IPI with ILR3 PMID:40295523
- AT3G06670 (binding protein): colocalizes with, IDA PMID:28586645
- AT3G14750 (structural maintenance of chromosomes domain protein): located in, IDA PMID:31043738
- AT4G24970 (Histidine kinase-, DNA gyrase B-, and HSP90-like ATPase family protein): located in, IDA PMID:27171361
- AT5G23680 (Sterile alpha motif (SAM) domain-containing protein): is active in, IDA PMID:42203875
- AT5G50780 (Histidine kinase-, DNA gyrase B-, and HSP90-like ATPase family protein): located in, IDA PMID:27171361
- CDKC2 (cyclin dependent kinase group C2): located in, IDA PMID:18208522
- COP1 (Transducin/WD40 repeat-like superfamily protein): located in, IDA PMID:23647163
- CRY1 (cryptochrome 1): located in, IDA PMID:21511872; IEA
- CRY2 (cryptochrome 2): located in, IDA PMID:21511872; IMP PMID:22311776; IEA
- ERF4 (ethylene responsive element binding factor 4): located in, IDA PMID:16021341
- FCA (flowering time control protein FCA): located in, IDA PMID:31043738
- FHY1: located in, IDA PMID:16332538; IDA PMID:22582101
- NPR1 (regulatory protein (NPR1)): located in, IDA PMID:26269953; IEA
- NRPD1B (nuclear RNA polymerase D1B): located in, IDA PMID:16839879
- PHYA (phytochrome A): located in, IDA PMID:16332538; IDA PMID:21969386
- PHYB (phytochrome B): located in, IDA PMID:23321421; IDA PMID:23371951
- RMI1 (recQ-mediated instability protein (DUF1767)): is active in, IBA
- SE (C2H2 zinc-finger protein SERRATE (SE)): is active in, IBA
- SIC (hydroxyproline-rich glycoprotein family protein): is active in, IBA | located in, IDA PMID:23071326
- SmD3 (snRNP core protein SMD3): located in, IDA PMID:16839879
- SPA1 (SPA (suppressor of phyA-105) protein family): located in, IDA PMID:21511872
- Y14 (RNA-binding (RRM/RBD/RNP motifs) family protein): located in, HDA PMID:15496452

Genes annotated directly: located in, IEA (6):
IQD6 iqd9 IQD18 AT5G02520 AT4G26120 IQD24

Further genes annotated to more specific terms (113):
- ABS2 (AP2/B3-like transcriptional factor family protein)
- AGO4 (Argonaute family protein)
- AT1G02330 (integrator complex subunit-like protein)
- AT1G03910 (cactus-binding carboxy-terminal, cactin)
- AT1G06960 (RNA-binding (RRM/RBD/RNP motifs) family protein)
- AT1G13030 (sphere organelles protein-like protein)
- AT1G21320 (nucleic acid/nucleotide binding protein)
- AT1G21580 (Zinc finger C-x8-C-x5-C-x3-H type family protein)
- AT1G30545 (S-adenosyl-L-methionine-dependent methyltransferase superfamily protein)
- AT1G30550 (S-adenosyl-L-methionine-dependent methyltransferase superfamily protein)
- AT1G49590 (C2H2 and C2HC zinc fingers superfamily protein)
- AT1G55460 (DNA/RNA-binding protein Kin17, conserved region)
- AT1G60900 (U2 snRNP auxilliary factor, large subunit, splicing factor)
- AT1G61620 (phosphoinositide binding protein)
- AT1G66510 (AAR2 protein family)
- AT1G76940 (RNA-binding (RRM/RBD/RNP motifs) family protein)
- AT2G02570 (nucleic acid binding/RNA binding protein)
- AT2G29210 (splicing factor PWI domain-containing protein)
- AT2G33435 (RNA-binding (RRM/RBD/RNP motifs) family protein)
- AT2G43370 (RNA-binding (RRM/RBD/RNP motifs) family protein)
- AT3G07590 (Small nuclear ribonucleoprotein family protein)
- AT3G09160 (RNA-binding (RRM/RBD/RNP motifs) family protein)
- AT3G47120 (RNA recognition motif (RRM)-containing protein)
- AT3G63400 (Cyclophilin-like peptidyl-prolyl cis-trans isomerase family protein)
- AT4G02840 (Small nuclear ribonucleoprotein family protein)
- AT4G21660 (proline-rich spliceosome-associated (PSP) family protein)
- AT4G31200 (SWAP (Suppressor-of-White-APricot)/surp RNA-binding domain-containing protein)
- AT5G01160 (RING/U-box superfamily protein)
- AT5G03480 (RNA-binding (RRM/RBD/RNP motifs) family protein)
- AT5G05430 (RNA-binding protein)
- AT5G05720 (RNA-binding (RRM/RBD/RNP motifs) family protein)
- AT5G10350 (RNA-binding (RRM/RBD/RNP motifs) family protein)
- AT5G25230 (Ribosomal protein S5/Elongation factor G/III/V family protein)
- AT5G47790 (SMAD/FHA domain-containing protein)
- AT5G51300 (splicing factor-like protein)
- AT5G63370 (Protein kinase superfamily protein)
- AT5G63440 (hypothetical protein (DUF167))
- AT5G65260 (RNA-binding (RRM/RBD/RNP motifs) family protein)
- AtRZ-1b (RNA-binding (RRM/RBD/RNP motifs) family protein with retrovirus zinc finger-like domain-containing protein)
- ATU2AF35A (U2 snRNP auxiliary factor small subunit)
- ATU2AF65A (U2 snRNP auxilliary factor, large subunit, splicing factor)
- COL4 (zinc finger CONSTANS-like protein)
- CPL1 (C-terminal domain phosphatase-like 1)
- CPR5 (CPR5 protein)
- DCL1 (dicer-like 1)
- DRT111 (D111/G-patch domain-containing protein)
- EIF4A-III (eukaryotic initiation factor 4A-III)
- emb1220 (pre-mRNA processing ribonucleoprotein binding region-containing protein)
- EMB1691 (Methyltransferase MT-A70 family protein)
- EMB2016 (embryo defective 2016)
- EMB2770 (pre-mRNA splicing factor-like protein)
- FHL (far-red-elongated hypocotyl1-like protein)
- FIP1[V] (FIP1[V]-like protein)
- FIP37 (FKBP12 interacting protein 37)
- HEN2 (RNA helicase, ATP-dependent, SK12/DOB1 protein)
- HEN4 (RNA-binding KH domain-containing protein)
- HUA1 (floral homeotic protein (HUA1))
- HYL1 (dsRNA-binding domain-like superfamily protein)
- IMP4 (Ribosomal RNA processing Brix domain protein)
- LAF1 (myb domain protein 18)
- LIS (WD-40 repeat family protein / small nuclear ribonucleoprotein Prp4p-like protein)
- LKP2 (LOV KELCH protein 2)
- LZF1 (light-regulated zinc finger protein 1)
- MAGO (mago nashi family protein)
- MEE5 (Ribosomal protein S5/Elongation factor G/III/V family protein)
- MTA (mRNAadenosine methylase)
- MYB109 (myb domain protein 109)
- MYB25 (myb domain protein 25)
- NLA (SPX (SYG1/Pho81/XPR1) domain-containing protein)
- NOP10 (nucleolar RNA-binding Nop10p family protein)
- OXS3 (oxidative stress 3)
- PABN1 (polyadenylate-binding protein 1)
- PIF7 (phytochrome-interacting factor7)
- PP5.2 (protein phosphatase 5.2)
- PRL1 (pleiotropic regulatory locus 1)
- RCF3 (RNA-binding KH domain-containing protein)
- RRC1 (RNA recognition motif (RRM)-containing protein)
- RS2Z32 (RNA-binding (RRM/RBD/RNP motifs) family protein with retrovirus zinc finger-like domain-containing protein)
- RS2Z33 (arginine/serine-rich zinc knuckle-containing protein 33)
- RS31 (RNA-binding (RRM/RBD/RNP motifs) family protein)
- RS31a (RNA-binding (RRM/RBD/RNP motifs) family protein)
- RS40 (arginine/serine-rich splicing factor 35)
- RS41 (RNA-binding (RRM/RBD/RNP motifs) family protein)
- RSZ21 (RS-containing zinc finger protein 21)
- RSZ22 (serine/arginine-rich 22)
- RSZ22a (RNA recognition motif and CCHC-type zinc finger domains containing protein)
- SC35 (serine/arginine-rich splicing factor-like protein, putative)
- SCL28 (SC35-like splicing factor 28)
- SCL30 (SC35-like splicing factor 30)
- SCL30A (SC35-like splicing factor 30A)
- SCL33 (SC35-like splicing factor 33)
- SEF (HIT-type Zinc finger family protein)
- SIZ1 (DNA-binding protein with MIZ/SP-RING zinc finger, PHD-finger and SAP domain-containing protein)
- SKIP (chromatin protein family)
- smB (small nuclear ribonucleoprotein associated protein B)
- SMU1 (transducin family protein / WD-40 repeat family protein)
- SMU2 (RED family protein)
- SPL7 (squamosa promoter binding protein-like 7)
- SR30 (SERINE-ARGININE PROTEIN 30)
- SR34 (RNA-binding (RRM/RBD/RNP motifs) family protein)
- SR34a (SER/ARG-rich protein 34A)
- SR34b (RNA-binding (RRM/RBD/RNP motifs) family protein)
- SR45 (arginine/serine-rich 45)
- SR45a (RNA-binding (RRM/RBD/RNP motifs) family protein)
- TGH (SWAP (Suppressor-of-White-APricot)/surp domain-containing protein)
- THO2 (THO2)
- U1-70K (U1 small nuclear ribonucleoprotein-70K)
- U2A' (U2 small nuclear ribonucleoprotein A)
- U2AF35B (Zinc finger C-x8-C-x5-C-x3-H type family protein)
- U2B'' (U2 small nuclear ribonucleoprotein B)
- ULP1D (UB-like protease 1D)
- VIN3 (Fibronectin type III domain-containing protein)
- VRN5 (Fibronectin type III domain-containing protein)
